Organism: Rattus norvegicus
Source: Gene Ontology annotations
Aspect: molecular function
Evidence codes: IBA biological aspect of ancestor; IDA direct assay; ISO sequence orthology; ISS sequence or structural similarity

Genes annotated directly (4):
- Tpcn1 (two pore segment channel 1): enables, ISO
- Mcoln1 (mucolipin TRP cation channel 1): enables, IDA PMID:17613490; IBA
- Tpcn2 (two pore segment channel 2): enables, ISO
- Mcoln3 (mucolipin TRP cation channel 3): enables, IBA

Shown not to apply (2):
- Tpcn1 : enables, ISS; ISO
- Tpcn2 : enables, ISO

GO term: NAADP-sensitive calcium-release channel activity
Enables the transmembrane transfer of a calcium ion by a channel that opens when nicotinic acid adenine dinucleotide phosphate (NAADP) has been bound by the channel complex or one of its constituent parts.
Identifier: GO:0072345
Parent terms: is a intracellularly gated calcium channel activity
